Organism: Homo sapiens
Source: Probes & Drugs

Targets (136):
- ADRA1A (adrenoceptor alpha 1A): biochemical pActivity 7.0; cellular pActivity 5.77
- ADRA1B (adrenoceptor alpha 1B): biochemical pActivity 7.54
- ADRA1D (adrenoceptor alpha 1D): cellular pActivity 6.9
- ADRA2A (adrenoceptor alpha 2A): biochemical pActivity 5.36; cellular pActivity 6.38
- ADRA2B (adrenoceptor alpha 2B): biochemical pActivity 5.92; cellular pActivity 7.45
- ADRA2C (adrenoceptor alpha 2C): biochemical pActivity 5.52; cellular pActivity 6.03
- ALDH1A1 (aldehyde dehydrogenase 1 family member A1): biochemical pActivity 4.4
- AR (androgen receptor): biochemical pActivity 4.88
- BLM (BLM RecQ like helicase): biochemical pActivity 8.2
- CACNA1B (calcium voltage-gated channel subunit alpha1 B): cellular pActivity 4.75
- CALM: biochemical pActivity 4.3
- CALM1 (calmodulin 1): biochemical pActivity 4.22
- CALM2 (calmodulin 2): inhibitor
- CALM3 (calmodulin 3): inhibitor
- CHRM1 (cholinergic receptor muscarinic 1): antagonist; biochemical pActivity 7.08; cellular pActivity 8.16
- CHRM2 (cholinergic receptor muscarinic 2): antagonist; biochemical pActivity 7.15; cellular pActivity 7.46
- CHRM3 (cholinergic receptor muscarinic 3): antagonist; biochemical pActivity 6.5; cellular pActivity 8.04
- CHRM4 (cholinergic receptor muscarinic 4): antagonist; cellular pActivity 8.55
- CHRM5 (cholinergic receptor muscarinic 5): antagonist; cellular pActivity 8.41
- CRT: cellular pActivity 4.07
- CYP2D6 (cytochrome P450 family 2 subfamily D member 6 (gene/pseudogene)): biochemical pActivity 5.47
- DRD1 (dopamine receptor D1): biochemical pActivity 5.62; cellular pActivity 5.71
- DRD2 (dopamine receptor D2): antagonist; biochemical pActivity 6.49; cellular pActivity 6.35
- DRD3 (dopamine receptor D3): biochemical pActivity 6.44; cellular pActivity 6.48
- DRD4 (dopamine receptor D4): biochemical pActivity 5.56
- ESR1 (estrogen receptor 1): biochemical pActivity 4.53
- FFP: biochemical pActivity 4.3
- GFER (growth factor, augmenter of liver regeneration): biochemical pActivity 6.43
- GMNN (geminin DNA replication inhibitor): biochemical pActivity 4.45
- GRIN1 (glutamate ionotropic receptor NMDA type subunit 1): antagonist
- GRIN2A (glutamate ionotropic receptor NMDA type subunit 2A): antagonist
- GRIN2B (glutamate ionotropic receptor NMDA type subunit 2B): antagonist
- GRIN2C (glutamate ionotropic receptor NMDA type subunit 2C): antagonist
- GRIN2D (glutamate ionotropic receptor NMDA type subunit 2D): antagonist
- GRIN3A (glutamate ionotropic receptor NMDA type subunit 3A): antagonist
- GRIN3B (glutamate ionotropic receptor NMDA type subunit 3B): antagonist
- HIF1A (hypoxia inducible factor 1 subunit alpha): biochemical pActivity 4.9
- HRH1 (histamine receptor H1): antagonist; biochemical pActivity 9.62; cellular pActivity 9.01; drug target
- HRH2 (histamine receptor H2): antagonist; biochemical pActivity 7.27; cellular pActivity 5.94
- HRH4 (histamine receptor H4): biochemical pActivity 6.82
- HTR1A (5-hydroxytryptamine receptor 1A): biochemical pActivity 5.66; cellular pActivity 5.71
- HTR2A (5-hydroxytryptamine receptor 2A): biochemical pActivity 7.65; cellular pActivity 7.17
- HTR2B (5-hydroxytryptamine receptor 2B): biochemical pActivity 7.17; cellular pActivity 7.17
- HTR2C (5-hydroxytryptamine receptor 2C): biochemical pActivity 6.3; cellular pActivity 8.06
- HTR6 (5-hydroxytryptamine receptor 6): cellular pActivity 5.78
- HTT (huntingtin): biochemical pActivity 4.55
- KCNA1 (potassium voltage-gated channel subfamily A member 1): modulator
- KCNA10 (potassium voltage-gated channel subfamily A member 10): modulator
- KCNA2 (potassium voltage-gated channel subfamily A member 2): modulator
- KCNA3 (potassium voltage-gated channel subfamily A member 3): modulator
- KCNA4 (potassium voltage-gated channel subfamily A member 4): modulator
- KCNA5 (potassium voltage-gated channel subfamily A member 5): modulator
- KCNA6 (potassium voltage-gated channel subfamily A member 6): modulator
- KCNAB1 (potassium voltage-gated channel subfamily A regulatory beta subunit 1): modulator
- KCNAB2 (potassium voltage-gated channel subfamily A regulatory beta subunit 2): modulator
- KCNB1 (potassium voltage-gated channel subfamily B member 1): modulator
- KCNB2 (potassium voltage-gated channel subfamily B member 2): modulator
- KCNC1 (potassium voltage-gated channel subfamily C member 1): modulator
- KCNC2 (potassium voltage-gated channel subfamily C member 2): modulator
- KCNC3 (potassium voltage-gated channel subfamily C member 3): modulator
- KCNC4 (potassium voltage-gated channel subfamily C member 4): modulator
- KCND1 (potassium voltage-gated channel subfamily D member 1): modulator
- KCND2 (potassium voltage-gated channel subfamily D member 2): modulator
- KCND3 (potassium voltage-gated channel subfamily D member 3): modulator
- KCNE1 (potassium voltage-gated channel subfamily E regulatory subunit 1): modulator
- KCNE2 (potassium voltage-gated channel subfamily E regulatory subunit 2): modulator
- KCNE3 (potassium voltage-gated channel subfamily E regulatory subunit 3): modulator
- KCNE4 (potassium voltage-gated channel subfamily E regulatory subunit 4): modulator
- KCNE5 (potassium voltage-gated channel subfamily E regulatory subunit 5): modulator
- KCNF1 (potassium voltage-gated channel modifier subfamily F member 1): modulator
- KCNG1 (potassium voltage-gated channel modifier subfamily G member 1): modulator
- KCNG2 (potassium voltage-gated channel modifier subfamily G member 2): modulator
- KCNG3 (potassium voltage-gated channel modifier subfamily G member 3): modulator
- KCNG4 (potassium voltage-gated channel modifier subfamily G member 4): modulator
- KCNH1 (potassium voltage-gated channel subfamily H member 1): modulator
- KCNH2 (potassium voltage-gated channel subfamily H member 2): biochemical pActivity 6.04
- KCNH3 (potassium voltage-gated channel subfamily H member 3): modulator
- KCNH4 (potassium voltage-gated channel subfamily H member 4): modulator
- KCNH5 (potassium voltage-gated channel subfamily H member 5): modulator
- KCNH6 (potassium voltage-gated channel subfamily H member 6): modulator
- KCNH7 (potassium voltage-gated channel subfamily H member 7): modulator
- KCNH8 (potassium voltage-gated channel subfamily H member 8): modulator
- KCNQ1 (potassium voltage-gated channel subfamily Q member 1): modulator
- KCNQ2 (potassium voltage-gated channel subfamily Q member 2): modulator
- KCNQ3 (potassium voltage-gated channel subfamily Q member 3): modulator
- KCNQ4 (potassium voltage-gated channel subfamily Q member 4): modulator
- KCNQ5 (potassium voltage-gated channel subfamily Q member 5): modulator
- KCNS1 (potassium voltage-gated channel modifier subfamily S member 1): modulator
- KCNS3 (potassium voltage-gated channel modifier subfamily S member 3): modulator
- KCNV1 (potassium voltage-gated channel modifier subfamily V member 1): modulator
- KCNV2 (potassium voltage-gated channel modifier subfamily V member 2): modulator
- LMNA (lamin A/C): biochemical pActivity 6.25
- LPAR4 (lysophosphatidic acid receptor 4): modulator
- LPAR6 (lysophosphatidic acid receptor 6): modulator
- MAPT (microtubule associated protein tau): biochemical pActivity 5.08
- MC3R (melanocortin 3 receptor): biochemical pActivity 4.5
- MC4R (melanocortin 4 receptor): biochemical pActivity 4.6
- MTOR (mechanistic target of rapamycin kinase): cellular pActivity 4.83
- OPRK1 (opioid receptor kappa 1): biochemical pActivity 6.21
- OPRM1 (opioid receptor mu 1): biochemical pActivity 5.56
- P2RX1 (purinergic receptor P2X 1): modulator
- P2RX2 (purinergic receptor P2X 2): modulator
- P2RX3 (purinergic receptor P2X 3): modulator
- P2RX4 (purinergic receptor P2X 4): modulator
- P2RX5 (purinergic receptor P2X 5): modulator
- P2RX6 (purinergic receptor P2X 6): modulator
- P2RX7 (purinergic receptor P2X 7): modulator
- P2RY1 (purinergic receptor P2Y1): modulator
- P2RY10 (P2Y receptor family member 10): modulator
- P2RY11 (purinergic receptor P2Y11): modulator
- P2RY12 (purinergic receptor P2Y12): modulator
- P2RY13 (purinergic receptor P2Y13): modulator
- P2RY14 (purinergic receptor P2Y14): modulator
- P2RY2 (purinergic receptor P2Y2): modulator
- P2RY4 (pyrimidinergic receptor P2Y4): modulator
- P2RY8 (P2Y receptor family member 8): modulator
- PDR5: biochemical pActivity 4.75
- PMP22 (peripheral myelin protein 22): biochemical pActivity 4.07
- PRNP (prion protein (Kanno blood group)): cellular pActivity 5.1
- PTGS1 (prostaglandin-endoperoxide synthase 1): biochemical pActivity 4.53
- REP: biochemical pActivity 5.12
- S: biochemical pActivity 4.67
- SCN10A (sodium voltage-gated channel alpha subunit 10): inhibitor
- SCN11A (sodium voltage-gated channel alpha subunit 11): inhibitor
- SCN1A (sodium voltage-gated channel alpha subunit 1): biochemical pActivity 5.16
- SCN2A (sodium voltage-gated channel alpha subunit 2): biochemical pActivity 5.16
- SCN3A (sodium voltage-gated channel alpha subunit 3): biochemical pActivity 5.16
- SCN4A (sodium voltage-gated channel alpha subunit 4): inhibitor
- SCN5A (sodium voltage-gated channel alpha subunit 5): inhibitor
- SCN7A (sodium voltage-gated channel alpha subunit 7): inhibitor
- SCN8A (sodium voltage-gated channel alpha subunit 8): inhibitor
- SCN9A (sodium voltage-gated channel alpha subunit 9): inhibitor
- SIGMAR1 (sigma receptor chaperone 1): cellular pActivity 6.73
- SLC22A1 (solute carrier family 22 member 1): cellular pActivity 4.46
- SLC6A2 (solute carrier family 6 member 2): biochemical pActivity 5.52; cellular pActivity 5.38
- SLC6A4 (solute carrier family 6 member 4): biochemical pActivity 5.12; cellular pActivity 5.54

Compound: PROMETHAZINE
